Organism: Homo sapiens
Source: Harmonizome dataset KEGG Pathways
Set type: pathway
Association: protein-pathway associations from curated pathways
Measurement: association by literature curation

Genes (60):
A4GALT, ABO, B3GALNT1, B3GALT1, B3GALT2, B3GALT4, B3GALT5, B3GNT1, B3GNT2, B3GNT3, B3GNT4, B3GNT5, B4GALNT1, B4GALT1, B4GALT2, B4GALT3, B4GALT4, B4GALT6, FUT1, FUT2, FUT3, FUT4, FUT5, FUT6, FUT7,
FUT9, GBGT1, GCNT2, PIGA, PIGB, PIGC, PIGF, PIGG, PIGH, PIGK, PIGL, PIGM, PIGN, PIGO, PIGP, PIGQ, PIGS, PIGT, PIGU, PIGV, PIGX, PIGZ, ST3GAL1, ST3GAL2, ST3GAL3,
ST3GAL4, ST3GAL5, ST3GAL6, ST6GALNAC3, ST6GALNAC4, ST6GALNAC5, ST6GALNAC6, ST8SIA1, ST8SIA5, UGCG

Set: glycan structures biosynthesis 2
